deoxyribonucleoside triphosphate catabolic process
Xenopus laevis, Gene Ontology annotations

The chemical reactions and pathways resulting in the breakdown of a deoxyribonucleoside triphosphate, a compound consisting of a nucleobase linked to a deoxyribose sugar esterified with triphosphate on the sugar.

Identifier: GO:0009204
Synonyms: deoxyribonucleoside triphosphate breakdown; deoxyribonucleoside triphosphate catabolism; deoxyribonucleoside triphosphate degradation
Parent terms: is a nucleotide catabolic process; is a deoxyribonucleoside triphosphate metabolic process; is a deoxyribose phosphate catabolic process
Child terms with annotated genes: dGTP catabolic process (1); dCTP catabolic process (1); dITP catabolic process (1); dATP catabolic process (1); dUTP catabolic process (2)
Aspect: biological process
Evidence codes: IEA electronic annotation

Genes annotated directly (2):
- itpa.L (inosine triphosphatase L homeolog): acts upstream of or within, IEA
- itpa.S (inosine triphosphatase S homeolog): acts upstream of or within, IEA

Further genes annotated to more specific terms (5):
- dut.S (deoxyuridine triphosphatase S homeolog)
- dctpp1.L (dCTP pyrophosphatase 1 L homeolog)
- dut.L (deoxyuridine triphosphatase L homeolog)
- nudt16.L (nudix hydrolase 16 L homeolog)
- samhd1.L (SAM domain and HD domain 1 L homeolog)
